# metanephric part of ureteric bud development (GO:0035502)

Organism: Homo sapiens
Source: miEAA, GO Annotations indirect mature

microRNAs (5):
hsa-miR-21-5p, hsa-miR-106b-5p, hsa-miR-17-5p, hsa-miR-26b-5p, hsa-miR-93-5p
